# juvenile polyposis syndrome

Organism: Caenorhabditis elegans
Source: Alliance of Genome Resources disease annotations
Evidence codes: IEA electronic annotation

A gastrointestinal system disease that is characterized by predisposition to hamartomatous benign polyps in the gastrointestinal tract, specifically in the stomach, small intestine, colon, and rectum.

Associated genes (7):
- sma-4 (Dwarfin sma-4;MH2 domain-containing protein): implicated via orthology, IEA based on Med (Dme), SMAD4 (Hsa), Smad4 (Mmu)
- sma-3 (Dwarfin sma-3): implicated via orthology, IEA based on Mad (Dme)
- sma-2 (Dwarfin sma-2;MH2 domain-containing protein): implicated via orthology, IEA based on Mad (Dme)
- sma-9 (Transcription factor sma-9): implicated via orthology, IEA based on shn (Dme)
- daf-4 (Cell surface receptor daf-4;Serine/threonine-protein kinase receptor;receptor protein serine/threonine kinase): implicated via orthology, IEA based on put (Dme)
- sma-6 (Serine/threonine-protein kinase receptor sma-6): implicated via orthology, IEA based on BMPR1A (Hsa), Bmpr1a (Mmu), tkv (Dme)
- dbl-1 (Protein dbl-1): implicated via orthology, IEA based on dpp (Dme)

Identifier: DOID:0050787
Synonyms: BMPR1A-related juvenile polyposis; familial polyposis of entire gastrointestinal tract; GENERALIZED JUVENILE POLYPOSIS/JUVENILE POLYPOSIS COLI; JIP; JPS; juvenile intestinal polyposis
Parent terms: is a autosomal dominant disease; is a Cronkhite-Canada syndrome; is a Hereditary Neoplastic Syndromes
Child terms with annotated genes: juvenile polyposis-hereditary hemorrhagic telangiectasia syndrome (1)
